# G protein-coupled receptor kinase activity (GO:0004703)

Organism: Mus musculus
Source: miEAA, GO Annotations indirect mature

microRNAs (12):
mmu-miR-329-3p, mmu-miR-34b-5p, mmu-miR-362-3p, mmu-miR-411-5p, mmu-miR-425-5p, mmu-miR-466d-5p, mmu-miR-466f-3p, mmu-miR-466i-3p, mmu-miR-466i-5p, mmu-miR-466k, mmu-miR-466l-5p, mmu-miR-7b-5p
